Organism: Homo sapiens
Source: KEA3, STRING library
Content: functional partners from STRING

Associated proteins (2721):
A1BG-AS1, AASDHPPT, AATF, ABCA1, ABCA4, ABCB1, ABCB4, ABCB7, ABCC1, ABCC8, ABCF2, ABCG2, ABL1, ABL2, ABRAXAS1, ACAP2, ACAT1, ACAT2, ACD, ACIN1, ACKR2, ACKR4, ACTB, ACTG1, ACTL6A,
ACVR1B, ACVR2A, ADA, ADAM10, ADAR, ADARB1, ADAT2, ADCY10, ADGRB3, ADGRL3, ADIPOQ, ADORA2B, ADPRS, ADRB1, AEN, AFP, AGA, AGO2, AHCTF1, AHR, AICDA, AIFM1, AIRE, AJUBA, AKAP11,
AKAP9, AKR1C2, AKT1, AKT1S1, AKT2, AKT3, AKTIP, ALB, ALDH1A1, ALK, ALKBH1, ALKBH2, ALKBH3, ALOX15, AMD1, AMER1, AMPH, ANAPC1, ANAPC4, ANGPT2, ANP32A, ANP32D, ANXA5, AP1B1, AP2B1,
AP3B1, AP3B2, APAF1, APBB1, APC, APEH, APEX1, APEX2, APLF, APLNR, APOB, APOBEC1, APOBEC2, APOBEC3A, APOBEC3B, APOBEC3G, APOE, APP, APPBP2, APPL1, APTX, AQR, AR, ARAF, AREG,
ARF1, ARG1, ARHGEF1, ARHGEF5, ARID1A, ARID1B, ARID2, ARID3A, ARL11, ARNT, ARPP19, ARPP21, ARSJ, ASCC3, ASF1A, ASF1B, ASH1L, ASH2L, ASIP, ASXL1, ATAD2B, ATAD5, ATF1, ATF2, ATF3,
ATF4, ATF6, ATG10, ATG12, ATG13, ATG3, ATG4A, ATG4C, ATG5, ATG7, ATIC, ATMIN, ATOH1, ATP11C, ATP23, ATP7A, ATP7B, ATR, ATRIP, ATRX, ATXN1, ATXN3, ATXN7, AUNIP, AURKA,
AURKB, AURKC, AVEN, AXIN1, AXIN2, AXL, B2M, B3GLCT, BABAM1, BABAM2, BACE1, BAD, BAG1, BAG4, BAG6, BAK1, BANF1, BANP, BAP1, BARD1, BAX, BAZ1A, BAZ1B, BAZ2A, BAZ2B,
BBC3, BBOX1, BBS2, BCL10, BCL11B, BCL2, BCL2A1, BCL2L1, BCL2L10, BCL2L11, BCL2L12, BCL2L14, BCL2L2, BCL3, BCL6, BCLAF1, BCOR, BCORL1, BCR, BDNF, BDP1, BECN1, BEST1, BEST2, BHLHE40,
BHLHE41, BHMT, BHMT2, BICRA, BID, BIK, BIRC2, BIRC3, BIRC5, BIRC6, BIRC7, BIRC8, BIVM-ERCC5, BLM, BLNK, BMAL1, BMI1, BMP2, BMP4, BMP7, BMPR1A, BNIP3, BNIP3L, BOK, BOLA2,
BOLA2B, BOLL, BORA, BPTF, BRAF, BRAP, BRAT1, BRCA1, BRCA2, BRCC3, BRD2, BRD4, BRD8, BRIP1, BRWD1, BRWD3, BSG, BST2, BTAF1, BTF3, BTG2, BTG3, BTK, BTRC, BUB1,
BUB1B, BUB3, C11orf65, CA2, CA9, CABIN1, CABS1, CACNA1A, CADM1, CALB1, CALR, CALR3, CALU, CAMK4, CAMKK2, CAND1, CANX, CAPN8, CAPS2, CARD11, CARM1, CASP1, CASP10, CASP2, CASP3,
CASP6, CASP7, CASP8, CASP8AP2, CASP9, CAT, CAV1, CAVIN1, CBL, CBX1, CBX3, CBX4, CBX5, CBX8, CCAR1, CCAR2, CCDC6, CCL2, CCL21, CCL22, CCL27, CCL4, CCL5, CCN2, CCNA1,
CCNA2, CCNB1, CCNB2, CCNB3, CCNC, CCND1, CCND2, CCND3, CCNE1, CCNE2, CCNF, CCNG1, CCNG2, CCNH, CCNI, CCNI2, CCNK, CCNO, CCNP, CCNT1, CCNT2, CCR1, CCR10, CCR2, CCR5,
CCR7, CCR8, CCT4, CD163, CD19, CD1D, CD200, CD226, CD24, CD248, CD27, CD274, CD28, CD34, CD38, CD4, CD40, CD40LG, CD44, CD48, CD5, CD6, CD68, CD79A, CD79B,
CD80, CD82, CD8A, CDA, CDC14A, CDC16, CDC20, CDC25A, CDC25B, CDC25C, CDC27, CDC34, CDC42, CDC45, CDC5L, CDC6, CDC7, CDCA2, CDCA5, CDH1, CDH13, CDH17, CDH2, CDK1, CDK11A,
CDK11B, CDK12, CDK13, CDK14, CDK15, CDK16, CDK17, CDK18, CDK2, CDK3, CDK4, CDK5, CDK5RAP2, CDK6, CDK7, CDK8, CDK9, CDKN1A, CDKN1B, CDKN1C, CDKN2A, CDKN2AIP, CDKN2B, CDKN2C, CDKN2D,
CDKN3, CDT1, CDX2, CEACAM5, CEBPA, CEBPB, CEBPD, CENPA, CENPC, CENPE, CENPF, CENPS, CENPV, CEP152, CEP164, CEP350, CEP57, CEP63, CERS6, CES1, CES2, CES5A, CETN2, CETN3, CFLAR,
CFTR, CGA, CGAS, CHAF1A, CHAF1B, CHD1, CHD1L, CHD3, CHD4, CHD5, CHD7, CHD8, CHD9, CHEK1, CHEK2, CHFR, CHGA, CHGB, CHKA, CHKB, CHRNA3, CHRNA5, CHST14, CHTF18, CHTF8,
CHUK, CINP, CIP2A, CISH, CITED1, CIZ1, CKS1B, CKS2, CLASRP, CLEC10A, CLEC2B, CLEC3A, CLEC3B, CLK2, CLLU1, CLOCK, CLPTM1, CLPTM1L, CLSPN, CLU, CNOT1, CNOT6, CNOT6L, CNTF, CNTLN,
CNTNAP1, COL1A1, COL1A2, COMT, COP1, COPS5, CORO2A, CORT, COX11, CPAP, CRADD, CRB2, CREB1, CREBBP, CRH, CRLS1, CRP, CRTC2, CRX, CRY1, CRY2, CS, CSF1, CSF1R, CSF2,
CSF3, CSF3R, CSMD1, CSMD3, CSNK1D, CSNK1E, CSNK2A1, CSNK2A2, CSNK2B, CST8, CT55, CTAG1A, CTAG1B, CTAG2, CTBP1, CTC1, CTCF, CTDP1, CTLA4, CTNNA1, CTNNB1, CTRL, CTSG, CUL1, CUL2,
CUL3, CUL4A, CUL4B, CUL5, CUL7, CUX1, CX3CR1, CXCL1, CXCL10, CXCL11, CXCL12, CXCL8, CXCR2, CXCR4, CXXC5, CYBB, CYCS, CYFIP2, CYLD, CYP17A1, CYP19A1, CYP1A1, CYP1B1, CYP27A1, CYP2A6,
CYP2B6, CYP2R1, DAB2IP, DAP, DAPK1, DAXX, DBF4, DBF4B, DCAF1, DCAF10, DCAF13, DCK, DCLK1, DCLRE1A, DCLRE1B, DCLRE1C, DCP1A, DDB1, DDB2, DDIT3, DDIT4, DDR1, DDR2, DDX1, DDX10,
DDX11, DDX17, DDX20, DDX21, DDX3X, DDX4, DDX41, DDX5, DDX52, DDX53, DDX6, DDX60, DDX60L, DECR1, DEK, DEPDC5, DEPTOR, DES, DET1, DFFB, DGCR8, DHFR, DHX36, DHX9, DIABLO,
DICER1, DIDO1, DIRAS3, DIS3, DKC1, DLEU1, DLEU7, DMAP1, DMC1, DMD, DMPK, DMRT2, DMTF1, DMXL1, DMXL2, DNA2, DNAI7, DNAJB1, DNAJB4, DNAJC13, DNASE1, DNM1L, DNMT1, DNMT3A, DNMT3B,
DNMT3L, DNTT, DOK2, DOK3, DOT1L, DPY30, DPYD, DRAM1, DRC3, DRD2, DROSHA, DRP2, DSCC1, DTL, DUOX1, DUSP1, DUSP12, DUSP5, DUSP6, DUT, DYNLL1, DYRK1A, DYRK2, DYTN, E2F1,
E2F2, E2F3, E2F4, E2F5, E2F6, E2F7, E2F8, E4F1, EBF1, ECT2, EDA2R, EDAR, EDARADD, EDN1, EDNRB, EEF1A1, EEF1A2, EEF1E1, EEF2, EEPD1, EFNB1, EGF, EGFR, EGR1, EGR2,
EHMT1, EHMT2, EIF2AK3, EIF2B3, EIF3E, EIF4A1, EIF4A2, EIF4B, EIF4E, EIF4EBP1, EIF4EBP2, EIF4EBP3, EIF4G1, EIF5B, ELANE, ELAVL1, ELAVL2, ELAVL3, ELAVL4, ELF4, ELL, ELOA, ELOA2, ELOA3DP, ELOA3P,
ELOB, ELOC, ELOVL1, ELOVL2, ELOVL3, ELOVL4, ELOVL5, ELOVL6, ELOVL7, EME1, EME2, EML4, EMSY, ENDOG, ENDOV, ENO1, ENSA, ENY2, EOMES, EP300, EP400, EP400P1, EPAS1, EPC1, EPC2,
EPCAM, EPHA3, EPHB1, EPO, EPOR, EPRS1, ERAS, ERBB2, ERBB3, ERBB4, ERC1, ERCC1, ERCC2, ERCC3, ERCC4, ERCC5, ERCC6, ERCC6L, ERCC6L2, ERCC8, ERMN, ERN1, ERVW-1, ESCO1, ESCO2,
ESPL1, ESPN, ESR1, ESR2, ESRRA, ETAA1, ETF1, ETFDH, ETS1, ETV1, ETV6, EWSR1, EXD2, EXO1, EXOG, EXPH5, EYA1, EYA2, EYA3, EYA4, EZH1, EZH2, F10, F2, FAAP100,
FAAP20, FAAP24, FADD, FAF1, FAN1, FANCA, FANCB, FANCC, FANCD2, FANCE, FANCF, FANCG, FANCI, FANCL, FANCM, FAS, FASLG, FASN, FAT1, FAT2, FAT3, FBH1, FBL, FBXL3, FBXO31,
FBXO32, FBXO4, FBXO5, FBXW11, FBXW7, FBXW8, FCGR1BP, FDPS, FDXR, FEN1, FGF13, FGF2, FGF3, FGF8, FGFR1, FGFR2, FGFR3, FGFR4, FHIT, FKBP1A, FKBP1B, FKBP1C, FKBP3, FKBP7, FKBP8,
FLCN, FLG, FLT1, FLT3, FLT3LG, FLT4, FMR1, FN1, FNDC3A, FOS, FOSB, FOSL1, FOXA1, FOXA2, FOXE1, FOXG1, FOXL2, FOXM1, FOXO1, FOXO3, FOXO4, FOXO6, FOXP1, FOXP3, FRMPD3,
FRMPD4, FRRS1, FRRS1L, FSTL3, FUS, FXN, FYB1, FYN, FYRD1, FZR1, G2E3, G3BP1, G6PD, GABARAPL1, GABARAPL2, GABRR3, GADD45A, GADD45B, GADD45G, GALK1, GAMT, GAPDH, GATA2, GATA3, GATA4,
GATA6, GBA1, GCC2, GCG, GDF11, GDF15, GDF9, GDNF, GDPD2, GEN1, GFAP, GGH, GGT1, GGT2P, GGTLC3, GHDC, GID4, GINS1, GINS3, GINS4, GIT2, GLI1, GLI2, GLI3, GLO1,
GLOD4, GLRA1, GLRA2, GLRA3, GLRA4, GLRB, GLRX, GLS, GLS2, GLYAT, GMNN, GNA11, GNAO1, GNAQ, GNAS, GNB1L, GNL3, GNL3L, GOLPH3, GPHN, GPR132, GPR180, GPS2, GPX1, GRB2,
GRHL1, GRIN2B, GRM8, GRN, GRWD1, GSK3A, GSK3B, GSPT1, GSR, GSTM1, GSTP1, GTF2F1, GTF2F2, GTF2H1, GTF2H2, GTF2H3, GTF2H4, GTF2H5, GTF2I, GTSE1, GUCY2C, GUSB, GZMA, GZMB, H1-0,
H1-2, H1-4, H1-6, H2AB1, H2AB2, H2AB3, H2AC1, H2AC11, H2AC12, H2AC13, H2AC14, H2AC15, H2AC16, H2AC17, H2AC18, H2AC20, H2AC21, H2AC25, H2AC4, H2AC6, H2AC7, H2AC8, H2AJ, H2AX, H2AZ1,
H2AZ2, H2BC1, H2BC11, H2BC12, H2BC12L, H2BC13, H2BC14, H2BC15, H2BC17, H2BC21, H2BC3, H2BC5, H2BC9, H3-3A, H3-3B, H3-4, H3-5, H3-7, H3C1, H3C10, H3C11, H3C12, H3C13, H3C14, H3C15,
H3C2, H3C3, H3C4, H3C6, H3C7, H3C8, H4C1, H4C11, H4C12, H4C13, H4C14, H4C15, H4C16, H4C2, H4C3, H4C4, H4C5, H4C6, H4C7, H4C8, H4C9, H6PD, HACE1, HASPIN, HBZ,
HCK, HCRT, HCST, HDAC1, HDAC10, HDAC11, HDAC2, HDAC3, HDAC4, HDAC5, HDAC6, HDAC7, HDAC8, HDAC9, HELB, HELLS, HELQ, HELZ, HELZ2, HERC1, HERC2, HFE, HFM1, HGF, HIC1,
HIF1A, HINT1, HIPK2, HJURP, HK1, HK2, HLA-A, HLTF, HMBS, HMGA2, HMGB1, HMGB2, HMGB3, HMGCL, HMGCLL1, HMGN1, HMMR, HMOX1, HMOX2, HNF1A, HNF4A, HNMT, HNRNPA0, HNRNPA1, HNRNPC,
HNRNPD, HNRNPDL, HNRNPF, HNRNPH1, HNRNPH2, HNRNPK, HNRNPL, HNRNPU, HNRNPUL1, HORMAD1, HORMAD2, HOXA5, HOXA9, HPGDS, HPRT1, HRAS, HRK, HSF4, HSP90AA1, HSP90AB1, HSP90B1, HSPA1A, HSPA4, HSPA5, HSPA6,
HSPA8, HSPB1, HSPB2, HSPB3, HTATIP2, HTR6, HTT, HUS1, HUS1B, HUWE1, IBTK, ICAM1, ICOSLG, ID3, ID4, IDH1, IDH2, IFI16, IFI35, IFIH1, IFNA1, IFNA13, IFNA17, IFNA2, IFNA21,
IFNAR1, IFNB1, IFNG, IFT43, IGBP1, IGF1, IGF1R, IGF2, IGF2R, IGFBP1, IGFBP3, IGHMBP2, IGHV4-38-2, IGLL1, IGLL5, IKBKB, IKBKG, IKZF1, IL10, IL11, IL13, IL15, IL16, IL17A, IL18,
IL1A, IL1B, IL1R1, IL2, IL3, IL4, IL5, IL6, IL6ST, IL7, ILK, IMMT, IMPACT, INCENP, ING1, ING2, ING3, INIP, INPP4B, INS, INSIG1, INSIG2, INSR, INTS3, IP6K1,
IP6K2, IP6K3, IPMK, IRAK1, IRAK4, IREB2, IRF1, IRF3, IRF4, IRF5, IRF7, IRF9, IRS1, IRS2, ISG15, ITCH, ITGA4, ITGA6, ITGAE, ITGAM, ITGAX, ITGB7, ITK, ITPKA, ITPKB,
ITPKC, ITPR1, ITPR3, JADE1, JAG1, JAG2, JAK1, JAK2, JAK3, JARID2, JCHAIN, JMJD1C, JMY, JUN, JUND, KAT2A, KAT2B, KAT5, KAT6A, KAT6B, KAT7, KAT8, KCNA1, KDM1A, KDM2A,
KDM4A, KDM4B, KDM4C, KDM4D, KDM5B, KDM5C, KDM6A, KDM6B, KDR, KEAP1, KHDRBS1, KHSRP, KIAA1549, KIAA1958, KIF11, KIT, KITLG, KLF4, KLF5, KLHL6, KLHL7, KLK3, KLLN, KLRC1, KLRC4,
KLRD1, KLRK1, KMT2A, KMT2B, KMT2C, KMT2D, KMT2E, KMT5A, KMT5B, KMT5C, KPNA2, KPNB1, KRAS, KRT1, KRT14, KRT4, KRT5, KRT6A, L1CAM, L3MBTL1, LAMA2, LAMP1, LAMTOR5, LAPTM4B, LARS1,
LATS1, LATS2, LCK, LCN2, LDB1, LDB2, LDHA, LDLR, LEF1, LEKR1, LEP, LEPR, LGALS3, LGALS4, LGR5, LIF, LIFR, LIG1, LIG3, LIG4, LIN28A, LLGL1, LMNA, LMNB1, LMNB2,
LMO2, LOC102724560, LORICRIN, LOX, LPP, LRGUK, LRP1B, LRP4, LRRK2, LSM1, LSP1, LSS, LTA, LTBR, LYL1, LYN, LYZ, MACROH2A1, MACROH2A2, MAD2L1, MAD2L2, MAF, MAGEA3, MAGEA6, MAGEC1,
MAGEC2, MAGED1, MAGED2, MAGI3, MALT1, MAML1, MAP1LC3A, MAP1LC3B, MAP2, MAP2K1, MAP2K2, MAP2K3, MAP2K4, MAP2K6, MAP2K7, MAP3K1, MAP3K14, MAP3K3, MAP3K4, MAP3K5, MAP3K7, MAP3K8, MAP4K4, MAPK1, MAPK10,
MAPK11, MAPK12, MAPK13, MAPK14, MAPK3, MAPK4, MAPK7, MAPK8, MAPK9, MAPKAP1, MAPKAPK2, MAPT, MARK2, MASTL, MATK, MATR3, MAU2, MAVS, MBD4, MBP, MC1R, MCF2, MCL1, MCM10, MCM2,
MCM3, MCM4, MCM5, MCM6, MCM7, MCM8, MCM9, MCMDC2, MCPH1, MDC1, MDFIC, MDK, MDM2, MDM4, MEAF6, MECP2, MED1, MED12, MED12L, MED17, MED21, MED28, MED8, MEI1, MEIOB,
MELK, MEN1, MET, MFN2, MGA, MGAM, MGMT, MGST1, MICA, MICB, MINDY1, MINK1, MITF, MKI67, MLANA, MLH1, MLH3, MLLT1, MLLT3, MLST8, MME, MMP1, MMP12, MMP2, MMP3,
MMP9, MMS22L, MMUT, MNAT1, MND1, MOCS1, MOCS2, MON2, MORC1, MORF4L1, MOV10, MOV10L1, MPG, MPHOSPH8, MPO, MRAP, MRC1, MRE11, MRO, MRPL36, MSH2, MSH3, MSH4, MSH5, MSH6,
MSTN, MTA1, MTA2, MTAP, MTBP, MTDH, MTHFR, MTMR3, MTOR, MTR, MTRR, MUC1, MUS81, MUTYH, MX2, MYB, MYBL2, MYC, MYCBP2, MYCL, MYCN, MYD88, MYH7B, MYH9, MYLK,
MYO10, MYO15A, MYO18A, MYO3A, MYO3B, MYO7A, MYO7B, MYO9A, MYO9B, MYOD1, MYOG, MYOM2, MYRF, MYSM1, N4BP2, N4BP2L2, NAA40, NABP1, NABP2, NADSYN1, NAGPA, NAIP, NALCN, NAMPT, NANOG,
NATD1, NBN, NBR1, NCAM1, NCAPD2, NCBP1, NCOA3, NCOA4, NCOA6, NCOR1, NCOR2, NDN, NDUFB11, NECTIN2, NEDD4, NEDD8, NEDD9, NEIL1, NEIL2, NEIL3, NEK1, NEK10, NEK11, NEK2, NEK6,
NEK7, NEK8, NEK9, NELFA, NELFB, NELFCD, NELFE, NEMF, NES, NF1, NF2, NFAT5, NFATC1, NFATC2IP, NFE2L2, NFIL3, NFKB1, NFKB2, NFKBIA, NFKBIB, NFKBIE, NFYA, NFYB, NGDN, NGF,
NHEJ1, NHP2, NIPA1, NIPBL, NISCH, NKX2-1, NKX3-1, NLK, NLRP2, NLRP3, NME1, NME3, NOD2, NOG, NOL3, NOLC1, NONO, NOP10, NOP53, NOS2, NOS3, NOTCH1, NOTCH2, NOTCH3, NOVA1,
NOX1, NOX4, NPAS1, NPAS2, NPAT, NPDC1, NPHS1, NPL, NPLOC4, NPM1, NPY, NQO1, NQO2, NR1D1, NR1D2, NR2C2, NR3C1, NRAS, NRIP1, NSD1, NSD2, NSD3, NSMCE2, NSMCE3, NTHL1,
NTRK1, NTRK3, NUAK1, NUAK2, NUCKS1, NUCLEOLIN, NUDT1, NUDT5, NUMA1, NUMB, NUP153, NUP214, NUP98, NUSAP1, OBSCN, OCA2, ODC1, ODR4, OFD1, OGG1, OGT, OLIG2, ORC1, ORC2, ORC3,
ORC5, ORC6, OSGIN2, OSM, OTUB1, OTUB2, P2RX7, P4HA1, PABPN1, PAGR1, PAICS, PALB2, PARG, PARN, PARP1, PARP11, PARP12, PARP2, PARP3, PARP4, PAX2, PAX3, PAX5, PAX7, PAXIP1,
PAXX, PBK, PBRM1, PBX1, PCBP4, PCGF2, PCLAF, PCNA, PCNT, PCSK9, PDCD1, PDCD4, PDGFB, PDGFRA, PDGFRB, PDK2, PDLIM7, PDP1, PDPK1, PDRG1, PDS5A, PDS5B, PECAM1, PER1, PER2,
PER3, PERP, PEX5, PFKFB4, PFKM, PGK1, PGM1, PGM3, PGR, PHB1, PHC3, PHF11, PHF13, PHF20, PHF21A, PHF6, PHF7, PHIP, PHLDA3, PHLDB2, PHLPP1, PI3, PI4KA, PI4KB, PIAS1,
PIAS2, PIAS3, PIAS4, PIDD1, PIF1, PIH1D1, PIK3C2A, PIK3C2B, PIK3C2G, PIK3C3, PIK3CA, PIK3CB, PIK3CD, PIK3CG, PIK3R1, PIK3R4, PIK3R5, PIKFYVE, PIM1, PIM2, PIM3, PIN1, PINK1, PINX1, PIP4K2C,
PIP5K1A, PIP5K1B, PIP5K1C, PIWIL1, PIWIL4, PKM, PKMYT1, PLA2G4A, PLA2G6, PLAAT4, PLAUR, PLEK, PLEKHH3, PLEKHO1, PLK1, PLK2, PLK3, PLK4, PLK5, PLRG1, PMAIP1, PML, PMS1, PMS2, PNKP,
PNN, POGLUT3, POLA1, POLA2, POLB, POLD1, POLD2, POLD3, POLD4, POLE, POLE2, POLE3, POLE4, POLG, POLH, POLI, POLK, POLL, POLM, POLN, POLQ, POLR1A, POLR2A, POLR2B, POLR2C,
POLR2D, POLR2E, POLR2F, POLR2G, POLR2H, POLR2I, POLR2J, POLR2K, POLR2L, POM121, POMC, POT1, POTEF, POU2AF1, POU5F1, PPA1, PPARG, PPARGC1A, PPEF1, PPIA, PPIG, PPM1A, PPM1D, PPM1G, PPM1L,
PPME1, PPP1CA, PPP1CB, PPP1CC, PPP1R10, PPP1R12C, PPP1R13B, PPP1R13L, PPP1R15A, PPP2CA, PPP2CB, PPP2R1A, PPP2R1B, PPP2R2A, PPP2R3A, PPP2R5A, PPP2R5B, PPP2R5C, PPP2R5D, PPP2R5E, PPP3CA, PPP4C, PPP4R1, PPP4R2, PPP4R3A,
PPP4R3B, PPP4R4, PPP5C, PPP5D1P, PPP6C, PPP6R1, PPRC1, PRAM1, PRDM1, PRDM10, PRDM2, PRDM9, PRDX1, PRDX2, PRDX3, PREB, PREX2, PRF1, PRIM1, PRIMA1, PRIMPOL, PRKAA1, PRKAA2, PRKAR1A, PRKCA,
PRKCB, PRKCD, PRKCI, PRKCQ, PRKCZ, PRKD1, PRKDC, PRKG1, PRKN, PRL, PRLR, PRM2, PRMT1, PRMT5, PROM1, PRPF19, PRR16, PRR5, PRRT2, PRSS1, PRSS58, PRSS8, PSEN1, PSEN2, PSIP1,
PSMA6, PSMA7, PSMC1, PSMC3IP, PSMD14, PSMD2, PSMD4, PSMD5, PSME3, PSME4, PTBP1, PTCH1, PTCH2, PTCRA, PTEN, PTF1A, PTGDR, PTGES3, PTGS2, PTH, PTK2, PTK2B, PTPA, PTPN1, PTPN11,
PTPN5, PTPN6, PTPRC, PTPRD, PTPRZ1, PTS, PTTG1, PUM1, PVR, PXN, PYCR1, QKI, RAB34, RAB36, RAB41, RAB6A, RAB6B, RAB6C, RAC1, RAC2, RAC3, RACGAP1, RAD1, RAD17, RAD18,
RAD21, RAD21L1, RAD23A, RAD23B, RAD50, RAD51, RAD51AP1, RAD51B, RAD51C, RAD51D, RAD52, RAD54B, RAD54L, RAD9A, RAD9B, RAET1E, RAET1G, RAET1L, RAF1, RAG1, RAG2, RAI1, RALA, RAN, RANBP1,
RANBP2, RANBP9, RAP1A, RAP1B, RAP2A, RARA, RARB, RASD2, RASL12, RASSF1, RB1, RB1CC1, RBBP4, RBBP5, RBBP7, RBBP8, RBL1, RBL2, RBM10, RBM47, RBMX, RBPJ, RBX1, RCC1, RCHY1,
RCOR1, REC114, REC8, RECQL, RECQL4, RECQL5, REL, RELA, RELB, RELCH, REM1, REM2, RET, RETN, REV1, REV3L, RFC1, RFC2, RFC3, RFC4, RFC5, RFWD3, RGCC, RGPD1, RGPD2,
RGPD3, RGPD4, RGPD5, RGPD6, RGPD8, RGS6, RHEB, RHNO1, RHOA, RHOB, RHOBTB1, RHOBTB2, RHOC, RHOD, RHOF, RHOG, RHOH, RHOJ, RHOQ, RHOU, RHOV, RICTOR, RIF1, RIGI, RING1,
RINT1, RIPK1, RIT2, RMI1, RMI2, RNASE1, RNASEH1, RNASEL, RND1, RND2, RND3, RNF111, RNF128, RNF168, RNF169, RNF2, RNF20, RNF212, RNF212B, RNF4, RNF40, RNF43, RNF7, RNF8, RNPEP,
ROCK1, ROCK2, RORA, RORB, RORC, ROS1, RPA1, RPA2, RPA3, RPA4, RPAIN, RPAP3, RPL11, RPL26, RPL5, RPLP0, RPRM, RPS15, RPS15A, RPS19, RPS19BP1, RPS20, RPS27A, RPS3A, RPS6,
RPS6KA1, RPS6KA2, RPS6KA3, RPS6KA5, RPS6KB1, RPS6KB2, RPTOR, RRAGA, RRAGB, RRAGC, RRAGD, RRAS, RRAS2, RRM1, RRM2, RRM2B, RRN3, RSF1, RSPO1, RSU1, RTCB, RTEL1, RTL10, RUNX1, RUNX1T1,
RUNX2, RUNX3, RUVBL1, RUVBL2, RXRA, S100A4, S100B, SACS, SAMD1, SAMHD1, SARNP, SART1, SBDS, SBNO1, SCAF11, SCG2, SCGB1D4, SCIN, SCO2, SCX, SDE2, SDHA, SDHB, SDHC, SELE,
SEM1, SEMA4F, SENP1, SENP6, SENP7, SERPINA1, SERPINA4, SERPINA5, SERPINB5, SERPINC1, SERPINE1, SESN1, SESN2, SESN3, SETBP1, SETD1A, SETD1B, SETD2, SETD7, SETDB1, SETDB2, SETMAR, SETX, SF3B1, SFN,
SFPQ, SFRP1, SFTPA2, SFTPB, SGF29, SGK1, SGK3, SGO1, SH3GL1, SH3PXD2A, SH3PXD2B, SHC1, SHH, SHPRH, SHQ1, SIAH1, SIAH2, SIK1, SIL1, SIM1, SIN3A, SIRT1, SIRT2, SIRT3, SIRT4,
SIRT5, SIRT6, SIRT7, SKIC3, SKP1, SKP2, SLAMF1, SLBP, SLC16A4, SLC1A7, SLC22A1, SLC25A16, SLC2A1, SLC2A10, SLC2A12, SLC2A13, SLC2A4, SLC2A6, SLC2A8, SLC33A1, SLC35B2, SLC35F2, SLC36A1, SLC36A4, SLC38A3,
SLC39A1, SLC45A2, SLC47A1, SLC47A2, SLC4A7, SLC67A1, SLC6A3, SLF1, SLFN11, SLK, SLMAP, SLX1A, SLX1B, SLX4, SMAD2, SMAD3, SMAD4, SMAD5, SMAD7, SMAD9, SMARCA1, SMARCA2, SMARCA4, SMARCA5, SMARCAD1,
SMARCAL1, SMARCB1, SMARCC1, SMARCC2, SMC1A, SMC1B, SMC2, SMC3, SMC4, SMC5, SMC6, SMCHD1, SMG1, SMG5, SMG6, SMG7, SMG8, SMG9, SMN1, SMN2, SMO, SMPD1, SMUG1, SMYD1, SMYD2,
SMYD3, SMYD4, SMYD5, SNAI1, SNAI2, SNCA, SNF8, SNIP1, SOCS1, SOCS3, SOD1, SOD2, SOD3, SON, SOX11, SOX2, SOX4, SOX9, SP1, SP100, SP8, SPAG5, SPEN, SPHKAP, SPI1,
SPIDR, SPINK1, SPN, SPO11, SPON1, SPOP, SPP1, SPRTN, SPRY2, SPSB1, SQSTM1, SRC, SRCAP, SRD5A3, SREBF1, SRL, SRP9, SRPK1, SRPK2, SRRM1, SRRM2, SRSF1, SRSF2, SRSF6, SSRP1,
STAG1, STAG2, STAG3, STAMBP, STAMBPL1, STAT1, STAT2, STAT3, STAT4, STAT5A, STAT5B, STAT6, STING1, STK11, STK33, STK4, STMN1, STN1, STRA8, STUB1, SUCLG1, SUCLG2, SUFU, SUGP1, SUGP2,
SULT1E1, SUMF2, SUMO1, SUMO2, SUMO3, SUMO4, SUN1, SUPT16H, SUPT4H1, SUPT5H, SUV39H1, SUV39H2, SUZ12, SWSAP1, SYCP1, SYCP2, SYCP3, SYK, SYN1, SYNE1, SYNE2, TAB1, TAB2, TAB3, TACC3,
TADA2A, TADA3, TAF1, TAF1L, TAL1, TAOK1, TAOK2, TAOK3, TASOR, TAX1BP1, TBCE, TBK1, TBL1XR1, TBP, TBPL1, TBX1, TBX2, TBX21, TBX3, TCEA1, TCEAL1, TCF20, TCF3, TCF7L2, TCHP,
TCIM, TCL1A, TCL1B, TCOF1, TDG, TDP1, TDP2, TDRD3, TELO2, TEN1, TEN1-CDK3, TENT5C, TERF1, TERF2, TERF2IP, TERT, TET1, TET2, TEX15, TFAM, TFAP4, TFDP1, TFF2, TFPI, TFRC,
TGFB1, TGFBR1, TGFBR2, TGFBRAP1, TGM2, TGM5, THAP1, THBS1, THOC2, THPO, THRAP3, THRB, THY1, TIA1, TIAL1, TICRR, TIE1, TIGAR, TIMELESS, TIMP1, TIMP3, TINF2, TIPARP, TIPIN, TIPRL,
TK1, TLK1, TLK2, TLR1, TLR10, TLR2, TLR3, TLR4, TLR5, TLR6, TLR7, TLR8, TLR9, TLX1, TMEM11, TMPRSS2, TNF, TNFAIP3, TNFRSF10A, TNFRSF10B, TNFRSF13C, TNFRSF17, TNFRSF1A, TNFRSF4, TNFRSF8,
TNFSF10, TNFSF11, TNFSF13B, TNFSF18, TNFSF4, TNFSF9, TNIP2, TNK2, TNKS, TNKS2, TNNT1, TNS1, TONSL, TOP1, TOP1MT, TOP2A, TOP2B, TOP3A, TOP3B, TOPBP1, TOPORS, TOX3, TP53, TP53AIP1, TP53BP1,
TP53BP2, TP53I3, TP53INP1, TP63, TP73, TPP1, TPR, TPST2, TPT1, TPX2, TRADD, TRAF1, TRAF2, TRAF3, TRAF5, TRAF6, TRAIP, TRAT1, TRDMT1, TREH, TREX1, TRH, TRIM17, TRIM24, TRIM25,
TRIM28, TRIM29, TRIM31, TRIM33, TRIM63, TRIO, TRIP12, TRIP13, TRPM7, TRRAP, TSC1, TSC2, TSHR, TSLIG2, TSLP, TST, TTC5, TTI1, TTI2, TTK, TTN, TTPA, TTR, TWIST1, TWNK,
TWSG1, TXN, TXNDC9, TXNIP, TXNRD1, TXNRD2, TYMS, TYR, TYROBP, U2AF1, U2AF1L4, U2AF2, UBA1, UBA2, UBA52, UBB, UBC, UBD, UBE2A, UBE2B, UBE2C, UBE2D1, UBE2D2, UBE2D3, UBE2D4,
UBE2E1, UBE2E2, UBE2E3, UBE2I, UBE2K, UBE2L3, UBE2L6, UBE2N, UBE2O, UBE2S, UBE2T, UBE2U, UBE2V1, UBE2V2, UBE2Z, UBE3A, UBR1, UBR2, UBR5, UBTF, UBXN7, UCHL3, UCN, UCP2, UFD1,
UGT8, UHRF1, UHRF2, UIMC1, ULBP1, ULBP2, ULBP3, ULK1, UMPS, UNG, UPF1, UPF2, UPF3A, USP1, USP10, USP11, USP13, USP15, USP16, USP19, USP2, USP20, USP22, USP24, USP26,
USP28, USP29, USP3, USP31, USP32, USP33, USP34, USP37, USP4, USP42, USP43, USP44, USP6, USP7, USP8, USP9X, UTP15, UTRN, UVRAG, UVSSA, VAMP2, VAV1, VCAN, VCL, VCP,
VDAC1, VEGFA, VEGFC, VHL, VIM, VPREB1, VPS28, VPS39, VRK1, VRK3, WAC, WAPL, WASHC4, WDFY2, WDHD1, WDR48, WDR5, WDR59, WDR64, WDR73, WDR83, WDR97, WDTC1, WEE1, WEE2,
WIF1, WNT1, WNT2, WNT3A, WNT5A, WNT7B, WNT9A, WRAP53, WRN, WSB1, WT1, WWOX, XAB2, XBP1, XIAP, XPA, XPC, XPO1, XPO5, XRCC1, XRCC2, XRCC3, XRCC4, XRCC5, XRCC6,
XRN1, XRRA1, YAP1, YARS1, YBX1, YEATS4, YRDC, YWHAZ, YY1, ZAP70, ZBTB16, ZEB1, ZEB2, ZER1, ZFHX3, ZFYVE9, ZGRF1, ZIM2, ZMAT3, ZMPSTE24, ZMYM2, ZMYM3, ZMYND15, ZNF148, ZNF217,
ZNF281, ZNF292, ZNF350, ZNF366, ZNF385A, ZNF420, ZNF436, ZNF44, ZNF501, ZNF569, ZNF629, ZNF654, ZNF668, ZNF764, ZNF79, ZNF830, ZNFX1, ZNRF3, ZRANB3, ZRSR2, ZSWIM7

Kinase: ATM (ATM serine/threonine kinase)
